PRKAA1 (protein kinase AMP-activated catalytic subunit alpha 1)
Homo sapiens, KEA3, GTEx.coexp library

Content: genes co-expressed with the kinase across GTEx samples

Co-expressed genes (300):
TAF2, SVEP1, KLF9, EBF1, TMEM35B, BACE2, PBRM1, MAP7D3, POFUT1, SLC35B3, SRPX, GNG12, CRIM1, PDIA5, OSBPL9, ECE1, INPP4B, SMAD4, IL13RA1, NUP107, SLIT3, GOLPH3, NNMT, CD164, DSE,
GGT5, ASXL1, TFPI, COL4A2, CNTLN, LINC02202, ITGB1, NEDD9, SREK1, L3HYPDH, TBC1D2B, FBXO4, MYO1C, DDX18, ELK3, ZNF449, PXDN, DENND6A, HSPG2, CCDC50, SLC25A32, UGGT2, FBXW2, PIK3R4, PIK3CA,
AXL, NHLRC3, SYDE1, GON4L, RBM43, SWAP70, UAP1, RBMS3, LTBR, UBE2Q2P1, TGOLN2, AOC4P, AOC3, C1S, AGTR1, PAWR, DTWD1, CFAP97, RBL2, DIAPH2, ELF1, XRN1, SMARCE1, TCF7L1, GABPA,
RBM3, ZNF136, VPS54, SEC23IP, TMF1, ATP11C, AMOTL2, IFT52, MMRN2, KLHL20, PTPN12, FAM241A, SNX9, JAK1, LEPROT, ADGRL4, RAB13, EXT2, AMMECR1L, SENP6, EHD2, CREB1, COL4A1, FAT4, IL1R1,
C1R, MCMBP, LSM8, MAML2, ATXN1L, WDR1, SP3, SAV1, AQR, TCF7L2, CTSO, FAM76B, RECQL, ARFIP1, FNDC3B, SH3D19, STAG1, TMEM87B, ZMYM1, PPIL4, DENND4C, SERPINF1, TNS2, WRN, ARCN1,
PML, DPYD, ITPRIPL2, SEPSECS, NUP54, POGLUT3, NRP1, STEAP4, RAP1B, XRN2, EPS8, FBXL3, KDELR2, GORAB, PEAR1, REST, NAALADL2, SEPTIN10, POLK, NUP160, YAP1, APOL3, MANEA, SLC66A1LP, PKN2,
RARS2, TSPAN4, BTBD7, SHLD2, KCNMB3, CYP20A1, MTMR12, FAM91A1, MED13L, ZBTB8A, NBEAL1, KIRREL1, SNTB2, RBM7, COPB1, DOCK11, TMED7, DAB2, PICALM, HIPK3, TMBIM4, EVC2, TGFBR3, KLF11, MYO1B,
ZKSCAN8, ACVR1, VIRMA, PLSCR4, ANXA5, FSTL1, CAPN2, SLC30A6, MAN1A1, RIPK1, LAMC1-AS1, SEC24B, MMP14, TBCEL, PRXL2C, ZC3H7A, SEC14L1P1, ROCK1, CBLB, RBMS1, RNASE4, PARD3B, HEXA, PALM2AKAP2, MYSM1,
WASHC4, TMEM135, CALHM2, CALCOCO2, SLC66A3, ESYT2, PHETA2, MIPOL1, PDGFRB, PIGL, PLPP1, ADH1B, TMEM248, HNMT, UTRN, CD151, CAV2, MIER1, SERPING1, ATL3, CNOT8, USP8, MAOA, TM9SF3, PTPRG,
IL6ST, ZFP36L2, TMX3, SOX13, NID1, SCYL2, FUCA2, TGFBR2, SCAF8, NAGLU, PHC3, GINM1, SLC35A3, RYK, LAMC1, LATS2, PRRC1, B4GALT1, WWC2, ADH5, CRK, STK3, SCAF11, CLIC4, ABCA6,
SLC30A7, TACC1, SESTD1, BNIP2, SNX2, PTPRM, HEXB, GOLGA5, LTN1, ARL13B, FHIP2A, MBNL1, TENT2, SEC24D, LAPTM4A, ARHGAP29, CD302, CYBRD1, SLC25A24, ROCK2, CAV1, TTC28, PRRX1, PTTG1IP, TIMP3,
CRTAP, ADAMTS5, CAVIN1, LIMA1, TRIM4, RSU1, LRP5, C1RL, ERG, PXDC1, KLF7, SEC11A, SLC71A1, KCTD10, SLC30A5, ARNT, DNAJC13, OSMR, WWC2-AS2, ZNF354B, SIN3A, SLC4A7, SNX7, RHOA, REEP3
